mmu-miR-493-3p
Mus musculus, Enrichr library miRTarBase 2017

Set type: experimentally supported targets of a microRNA
Resource: http://mirtarbase.mbc.nctu.edu.tw/

Genes (14):
- Chrna1 (cholinergic receptor nicotinic alpha 1 subunit)
- Gas2l3 (growth arrest-specific 2 like 3)
- Ggps1 (geranylgeranyl diphosphate synthase 1)
- Marchf5 (membrane associated ring-CH-type finger 5)
- Nanog (Nanog homeobox)
- Neu3 (neuraminidase 3)
- Noc3l (NOC3 like DNA replication regulator)
- Rnf168 (ring finger protein 168)
- Saysd1 (SAYSVFN motif domain containing 1)
- Sec23ip (Sec23 interacting protein)
- Sfrp1 (secreted frizzled-related protein 1)
- Slc9d1 (solute carrier family 9 member D1)
- Tpmt (thiopurine methyltransferase)
- Zdhhc3 (zinc finger, DHHC domain containing 3)
